Organism: Homo sapiens
Source: Enrichr library Elsevier Pathway Collection
Set type: genes taking part in a curated pathway
Resource: http://www.transgene.ru/disease-pathways/

Genes (13):
- CNGA1 (cyclic nucleotide gated channel subunit alpha 1)
- CNGB1 (cyclic nucleotide gated channel subunit beta 1)
- GRK1 (G protein-coupled receptor kinase 1)
- GUCA1A (guanylate cyclase activator 1A)
- GUCA1B (guanylate cyclase activator 1B)
- GUCY2D (guanylate cyclase 2D, retinal)
- GUCY2F (guanylate cyclase 2F, retinal)
- PDE6A (phosphodiesterase 6A)
- PDE6B (phosphodiesterase 6B)
- PDE6G (phosphodiesterase 6G)
- RCVRN (recoverin)
- RHO (rhodopsin)
- SLC24A1 (solute carrier family 24 member 1)

Gene list: RHO Signaling (Light)
